Organism: Homo sapiens
Source: Harmonizome dataset COMPARTMENTS Curated Protein Localization Evidence Scores
Set type: cellular component
Association: protein-cellular component associations by integrating evidence from manual literature curation
Measurement: association by literature curation

Genes (25):
- PCLO (piccolo presynaptic cytomatrix protein)
- BSN (bassoon presynaptic cytomatrix protein)
- ERC2 (ELKS/RAB6-interacting/CAST family member 2)
- GRM7 (glutamate metabotropic receptor 7)
- UNC13B (unc-13 homolog B)
- UNC13C (unc-13 homolog C)
- PPFIA2 (PPFI scaffold protein A2)
- GPER1 (G protein-coupled estrogen receptor 1)
- UNC13A (unc-13 homolog A)
- NUFIP1 (nuclear FMR1 interacting protein 1)
- PPFIA3 (PPFI scaffold protein A3)
- PPFIA1 (PPFI scaffold protein A1)
- RIMS3 (regulating synaptic membrane exocytosis 3)
- RIMS1 (regulating synaptic membrane exocytosis 1)
- RIMS4 (regulating synaptic membrane exocytosis 4)
- PPFIA4 (PPFI scaffold protein A4)
- FZD3 (frizzled class receptor 3)
- NTRK2 (neurotrophic receptor tyrosine kinase 2)
- GRM4 (glutamate metabotropic receptor 4)
- PPFIBP2 (PPFIB scaffold protein 2)
- PPFIBP1 (PPFIB scaffold protein 1)
- SV2A (synaptic vesicle glycoprotein 2A)
- ADORA1 (adenosine A1 receptor)
- SYP (synaptophysin)
- SLC17A7 (solute carrier family 17 member 7)

Gene list: presynaptic active zone
A specialized region of the plasma membrane and cell cortex of a presynaptic neuron; encompasses a region of the plasma membrane where synaptic vesicles dock and fuse, synaptic vesicles, and a specialized cortical cytoskeletal matrix. (Gene Ontology, GO_0048786)
